# Meningeal cells, Brain

Organism: Mus musculus
Source: singleCellBase
Tissue: Brain

Markers, PMID 31043743 (1):
Cxcl12

Markers, PMID 31043743 (1):
- Cxcl12 (C-X-C motif chemokine ligand 12)

Markers, PMID 31768071 (1):
Foxc1

Papers: Childhood cerebellar tumours mirror conserved fetal transcriptional programs | Stalled developmental programs at the root of pediatric brain tumors
